Organism: Xenopus laevis
Source: Gene Ontology annotations
Aspect: cellular component
Evidence codes: IEA electronic annotation

Genes annotated directly (1):
- snrpc.S (small nuclear ribonucleoprotein polypeptide C S homeolog): part of, IEA

GO term: commitment complex
A spliceosomal complex that is formed by association of the U1 snRNP with the 5' splice site of an unspliced intron in an RNA transcript.
Identifier: GO:0000243
Parent terms: is a U2-type spliceosomal complex
